# Cholecystitis without cholelithiasis

Organism: Homo sapiens
Source: Enrichr library PheWeb 2019
Set type: genes mapped to variants associated with a trait
Resource: http://pheweb.sph.umich.edu/

Genes (22):
- AGMO (alkylglycerol monooxygenase)
- AL117190.2
- CELF4 (CUGBP Elav-like family member 4)
- CNOT6L (CCR4-NOT transcription complex subunit 6 like)
- CTPS2 (CTP synthase 2)
- EPOP (elongin BC and polycomb repressive complex 2 associated protein)
- ERBB4 (erb-b2 receptor tyrosine kinase 4)
- FAR2 (fatty acyl-CoA reductase 2)
- FAT1 (FAT atypical cadherin 1)
- FBXO15 (F-box protein 15)
- FRMD4A (FERM domain containing 4A)
- HAPSTR1 (HUWE1 associated protein modifying stress responses)
- HTR7 (5-hydroxytryptamine receptor 7)
- MYH10 (myosin heavy chain 10)
- PAX2 (paired box 2)
- PPFIBP1 (PPFIB scaffold protein 1)
- RBFOX1 (RNA binding fox-1 homolog 1)
- SLC13A5 (solute carrier family 13 member 5)
- SMIM43 (small integral membrane protein 43)
- STPG2 (sperm tail PG-rich repeat containing 2)
- USP6NL (USP6 N-terminal like)
- VHL (von Hippel-Lindau tumor suppressor)
